# regulation of endoplasmic reticulum stress-induced intrinsic apoptotic signaling pathway

Organism: Rattus norvegicus
Source: Gene Ontology annotations
Aspect: biological process
Evidence codes: IBA biological aspect of ancestor; IEA electronic annotation; ISO sequence orthology

Any process that modulates the frequency, rate or extent of an endoplasmic reticulum stress-induced intrinsic apoptotic signaling pathway.

Genes annotated directly (3):
- Erp29 (endoplasmic reticulum protein 29): involved in, IBA; IEA; ISO
- Herpud1 (homocysteine inducible ER protein with ubiquitin like domain 1): involved in, ISO
- Eif2ak3 (eukaryotic translation initiation factor 2 alpha kinase 3): involved in, IEA; ISO

Further genes annotated to more specific terms (32):
- Bok (BCL2 family apoptosis regulator BOK)
- Pdx1 (pancreatic and duodenal homeobox 1)
- Hspa1b (heat shock protein family A (Hsp70) member 1B)
- Selenos (selenoprotein S)
- Hyou1 (hypoxia up-regulated 1)
- Fcgr2b (Fc gamma receptor 2B)
- Creb3 (cAMP responsive element binding protein 3)
- Ngf (nerve growth factor)
- Park7 (Parkinsonism associated deglycase)
- Txndc12 (thioredoxin domain containing 12)
- Rnf183 (ring finger protein 183)
- Syvn1 (synoviolin 1)
- Ptpn2 (protein tyrosine phosphatase, non-receptor type 2)
- Prkn (parkin RBR E3 ubiquitin protein ligase)
- Serinc3 (serine incorporator 3)
- Opa1 (OPA1, mitochondrial dynamin like GTPase)
- Tmbim6 (transmembrane BAX inhibitor motif containing 6)
- Hspa1a (heat shock protein family A (Hsp70) member 1A)
- Nck2 (NCK adaptor protein 2)
- Wfs1 (wolframin ER transmembrane glycoprotein)
- App (amyloid beta precursor protein)
- Creb3l1 (cAMP responsive element binding protein 3-like 1)
- Bcl2l1 (Bcl2-like 1)
- Ptpn1 (protein tyrosine phosphatase, non-receptor type 1)
- Sirt1 (sirtuin 1)
- Spop (speckle type BTB/POZ protein)
- Nck1 (NCK adaptor protein 1)
- Grina (glutamate ionotropic receptor NMDA type subunit associated protein 1)
- Lrrk2 (leucine-rich repeat kinase 2)
- Ddit3 (DNA-damage inducible transcript 3)
- Xbp1 (X-box binding protein 1)
- Ikbkg (inhibitor of nuclear factor kappa B kinase regulatory subunit gamma)

Identifier: GO:1902235
Synonyms: regulation of apoptosis in response to ER stress; regulation of apoptosis triggered by ER stress; regulation of endoplasmic reticulum stress-induced apoptosis; regulation of ER stress-induced apoptosis; regulation of intrinsic apoptotic signaling pathway in response to endoplasmic reticulum stress; regulation of intrinsic apoptotic signaling pathway induced by endoplasmic reticulum stress
Parent terms: is a regulation of response to endoplasmic reticulum stress; is a regulation of intrinsic apoptotic signaling pathway
Regulates: regulates intrinsic apoptotic signaling pathway in response to endoplasmic reticulum stress
Child terms with annotated genes: negative regulation of endoplasmic reticulum stress-induced intrinsic apoptotic signaling pathway (22); positive regulation of endoplasmic reticulum stress-induced intrinsic apoptotic signaling pathway (10); regulation of endoplasmic reticulum stress-induced neuron intrinsic apoptotic signaling pathway (4)
